# SLC7A9

Organism: Homo sapiens
Source: Harmonizome dataset Pathway Commons Protein-Protein Interactions
Set type: interacting protein
Association: protein-protein associations from low-throughput or high-throughput protein-protein interaction data
Measurement: association by data aggregation

solute carrier family 7 (amino acid transporter light chain, bo,+ system), member 9. This gene encodes a protein that belongs to a family of light subunits of amino acid transporters. This protein plays a role in the high-affinity and sodium-independent transport of cystine and neutral and dibasic amino acids, and appears to function in the reabsorption of cystine in the kidney tubule. Mutations in this gene cause non-type I cystinuria, a disease that leads to cystine stones in the urinary system due to impaired transport of cystine and dibasic amino acids. Alternate transcript variants, which encode the same protein, have been found for this gene. [provided by RefSeq, Jul 2011] (NCBI Entrez Gene Database, 11136)

Genes (45):
- AGO2 (argonaute RISC catalytic component 2)
- AGO3 (argonaute RISC catalytic component 3)
- ATP1A3 (ATPase Na+/K+ transporting subunit alpha 3)
- C1QBP (complement C1q binding protein)
- CLNS1A (chloride nucleotide-sensitive channel 1A)
- COXFA4 (cytochrome c oxidase associated subunit FA4)
- CUL1 (cullin 1)
- DHCR7 (7-dehydrocholesterol reductase)
- DICER1 (dicer 1, ribonuclease III)
- EEF1A1 (eukaryotic translation elongation factor 1 alpha 1)
- EIF4B (eukaryotic translation initiation factor 4B)
- EMD (emerin)
- GCN1 (GCN1 activator of EIF2AK4)
- HNF4A (hepatocyte nuclear factor 4 alpha)
- HNRNPF (heterogeneous nuclear ribonucleoprotein F)
- HSP90AB1 (heat shock protein 90 alpha family class B member 1)
- HSPA9 (heat shock protein family A (Hsp70) member 9)
- HSPD1 (heat shock protein family D (Hsp60) member 1)
- IPO4 (importin 4)
- IPO8 (importin 8)
- IPO9 (importin 9)
- LRRC4 (leucine rich repeat containing 4)
- MYCBP (MYC binding protein)
- ONECUT1 (one cut homeobox 1)
- OTOP2 (otopetrin 2)
- OXA1L (OXA1L mitochondrial inner membrane insertase)
- PSMD3 (proteasome 26S subunit, non-ATPase 3)
- RBM10 (RNA binding motif protein 10)
- RPL23 (ribosomal protein L23)
- RPL38 (ribosomal protein L38)
- RPS20 (ribosomal protein S20)
- RPS27 (ribosomal protein S27)
- RUVBL1 (RuvB like AAA ATPase 1)
- RUVBL2 (RuvB like AAA ATPase 2)
- SLC25A13 (solute carrier family 25 member 13)
- SLC25A3 (solute carrier family 25 member 3)
- SLC25A5 (solute carrier family 25 member 5)
- SLC25A6 (solute carrier family 25 member 6)
- SSR4 (signal sequence receptor subunit 4)
- TAB1 (TGF-beta activated kinase 1 (MAP3K7) binding protein 1)
- TARBP2 (TARBP2 subunit of RISC loading complex)
- TGM2 (transglutaminase 2)
- TMEM33 (transmembrane protein 33)
- TNRC6B (trinucleotide repeat containing adaptor 6B)
- WDR77 (WD repeat domain 77)

Link: http://www.ncbi.nlm.nih.gov/gene/11136
